PMC5189935-pmed.1002201.s013.xlsx-HR HER2- Amplification-1Q42 13 ERBB2
Homo sapiens, Enrichr library Rummagene kinases

Study: PMC5189935
Set type: gene sets mined from supplementary tables of open-access papers
Resource: https://rummagene.com/

Genes (18):
- H2AC25 (H2A clustered histone 25)
- WNT3A (Wnt family member 3A)
- TRIM17 (tripartite motif containing 17)
- SNAP47 (synaptosome associated protein 47)
- JMJD4 (jumonji domain containing 4)
- COQ8A (coenzyme Q8A)
- GUK1 (guanylate kinase 1)
- IBA57 (iron-sulfur cluster assembly factor IBA57)
- PRSS38 (serine protease 38)
- RNF187 (ring finger protein 187)
- GJC2 (gap junction protein gamma 2)
- OBSCN (obscurin, cytoskeletal calmodulin and titin-interacting RhoGEF)
- CDC42BPA (CDC42 binding protein kinase alpha)
- WNT9A (Wnt family member 9A)
- MRPL55 (mitochondrial ribosomal protein L55)
- TRIM11 (tripartite motif containing 11)
- ARF1 (ARF GTPase 1)
- H2BC26 (H2B clustered histone 26)
